Organism: Macaca mulatta
Source: Gene Ontology annotations
Aspect: cellular component
Evidence codes: IBA biological aspect of ancestor; IEA electronic annotation; ISS sequence or structural similarity

Genes annotated directly (5):
- CFTR (CF transmembrane conductance regulator): located in, IEA; ISS
- SCAMP2 (secretory carrier membrane protein 2): is active in, IBA
- SCAMP3 (secretory carrier membrane protein 3): is active in, IBA
- SCAMP4 (secretory carrier membrane protein 4): is active in, IBA
- SNX18 (sorting nexin 18): is active in, IEA

Genes annotated directly: located in, IEA (82):
- SORL1 (sortilin related receptor 1)
- LOC106996676 (HLA class I histocompatibility antigen, B-46 alpha chain-like)
- SYT5 (synaptotagmin 5)
- LOC721575 (HLA class I histocompatibility antigen, B-39 alpha chain)
- LOC720309 (class I histocompatibility antigen, Gogo-B*0101 alpha chain-like)
- EHD1 (EH domain containing 1)
- BOK (BCL2 family apoptosis regulator BOK)
- LAMP5 (lysosomal associated membrane protein family member 5)
- SLC9A7 (solute carrier family 9 member A7)
- LOC714964 (HLA class I histocompatibility antigen, B-67 alpha chain-like)
- STX11 (syntaxin 11)
- RAP2C (RAP2C, member of RAS oncogene family)
- RAB11B (RAB11B, member RAS oncogene family)
- RAP2B (RAP2B, member of RAS oncogene family)
- MAMU-F (major histocompatibility complex, class I, F)
- NSG1 (neuronal vesicle trafficking associated 1)
- LOC719702 (HLA class I histocompatibility antigen, B-46 alpha chain-like)
- SLC31A1 (solute carrier family 31 member 1)
- ATP13A3 (ATPase 13A3)
- VTI1B (vesicle transport through interaction with t-SNAREs 1B)
- RAB11FIP5 (RAB11 family interacting protein 5)
- SLC9A9 (solute carrier family 9 member A9)
- BAIAP3 (BAI1 associated protein 3)
- MAMU-AG (major histocompatibility complex, class I, AG)
- NEU3 (neuraminidase 3)
- MAMU-A (major histocompatibility complex, class I, A)
- WIPI1 (WD repeat domain, phosphoinositide interacting 1)
- LOC100426197 (class I histocompatibility antigen, Gogo-B*0101 alpha chain)
- SLC1A1 (solute carrier family 1 member 1)
- ARFGAP3 (ADP ribosylation factor GTPase activating protein 3)
- SLC30A10 (solute carrier family 30 member 10)
- CD274 (CD274 molecule)
- FZD7 (frizzled class receptor 7)
- LOC694372 (class I histocompatibility antigen, Gogo-B*0103 alpha chain-like)
- SORCS2 (sortilin related VPS10 domain containing receptor 2)
- RAB12 (RAB12, member RAS oncogene family)
- ZFYVE27 (zinc finger FYVE-type containing 27)
- NTRK1 (neurotrophic receptor tyrosine kinase 1)
- RAP2A (RAP2A, member of RAS oncogene family)
- H9H2Y6
- SLC9A6 (solute carrier family 9 member A6)
- NDRG1 (N-myc downstream regulated 1)
- RAB13 (RAB13, member RAS oncogene family)
- SLC9A3 (solute carrier family 9 member A3)
- RAB11A (RAB11A, member RAS oncogene family)
- ABCB11 (ATP binding cassette subfamily B member 11)
- MAMU-B18 (major histocompatibility complex, class I, B)
- SLC39A4 (solute carrier family 39 member 4)
- MAMU-A3 (major histocompatibility complex, class I, A)
- ZDHHC2 (zinc finger DHHC-type palmitoyltransferase 2)
- SLC26A7 (solute carrier family 26 member 7)
- LOC723473 (patr class I histocompatibility antigen, B-1 alpha chain-like)
- RAB17 (RAB17, member RAS oncogene family)
- PDLIM4 (PDZ and LIM domain 4)
- ACAP1 (ArfGAP with coiled-coil, ankyrin repeat and PH domains 1)
- WASHC1 (WASH complex subunit 1)
- MAMU-E (major histocompatibility complex, class I, E)
- MAMU-I (major histocompatibility complex, class I, I)
- LOC715737 (HLA class I histocompatibility antigen, A-11 alpha chain)
- MICALL1 (MICAL like 1)
- LOC722711 (popy class I histocompatibility antigen, alpha chain E)
- SLC9A5 (solute carrier family 9 member A5)
- MAMU-B (MHC class I antigen)
- LOC720132
- LOC720351 (HLA class I histocompatibility antigen, B-27 alpha chain-like)
- LOC106995452 (saoe class I histocompatibility antigen, A alpha chain-like)
- RAB11FIP2 (RAB11 family interacting protein 2)
- ATP9A (ATPase phospholipid transporting 9A (putative))
- LOC106996081 (patr class I histocompatibility antigen, A-126 alpha chain-like)
- ABHD17B (abhydrolase domain containing 17B, depalmitoylase)
- ATP11C (ATPase phospholipid transporting 11C)
- TPCN1 (two pore segment channel 1)
- A0A5F8A6E2
- ATG9A (autophagy related 9A)
- CLIP3 (CAP-Gly domain containing linker protein 3)
- PACSIN2 (protein kinase C and casein kinase substrate in neurons 2)
- SLC36A2 (solute carrier family 36 member 2)
- RAB8A (RAB8A, member RAS oncogene family)
- INPP4A (inositol polyphosphate-4-phosphatase type I A)
- A0A5F8AGU7
- ATP11B (ATPase phospholipid transporting 11B (putative))
- STX12 (syntaxin 12)

Genes annotated directly: is active in, IBA | located in, IEA (7):
RAB11FIP3, EHD4, LZTR1, SCAMP1, EHD2, EHD3, CMTM6

Genes annotated directly: located in, IEA | is active in, IBA (4):
ENTREP1, SCAMP5, ARF6, RAB11FIP4

GO term: recycling endosome membrane
The lipid bilayer surrounding a recycling endosome.
Identifier: GO:0055038
Parent terms: is a endosome membrane; part of recycling endosome
